Borreliella burgdorferi: curated Gene Ontology annotations
Source: UniProt-GOA
Evidence codes: EXP inferred from experiment; IDA direct assay; IPI physical interaction; ISS sequence or structural similarity

adhesion of symbiont to host cell surface via host glycoprotein (biological process, GO:0141025)
- ospA (Outer surface protein A): involved in, EXP PMID:22355605

cell adhesion (biological process, GO:0007155)
- ospA: involved in, IDA PMID:22355605

cell surface (cellular component, GO:0009986)
- ospC (Outer surface protein C): located in, ISS; located in, EXP PMID:14722614; located in, EXP PMID:28873507

cytosol (cellular component, GO:0005829)
- oppAIII (Solute-binding protein family 5 domain-containing protein): located in, IDA PMID:16485259
- oppAI (Solute-binding protein family 5 domain-containing protein): located in, IDA PMID:16485259

membrane (cellular component, GO:0016020)
- erpC (ErpC): located in, IDA PMID:16485259
- oppAIII: located in, IDA PMID:16485259

protein binding (molecular function, GO:0005515)
- erpC: enables, IPI with UniProtKB:P00747 PMID:22087329
